WAY-352049
Homo sapiens, Probes & Drugs

Targets (7):
- ALDH1A1 (aldehyde dehydrogenase 1 family member A1): biochemical pActivity 4.4
- KDM4E (lysine demethylase 4E): biochemical pActivity 4.4
- MAPT (microtubule associated protein tau): biochemical pActivity 4.7
- LMNA (lamin A/C): biochemical pActivity 5.8
- STAT3 (signal transducer and activator of transcription 3): cellular pActivity 5.29
- RORC (RAR related orphan receptor C): biochemical pActivity 5.2
- MAPK1 (mitogen-activated protein kinase 1): biochemical pActivity 4.65
